Organism: Homo sapiens
Source: miEAA, GO Annotations indirect mature

microRNAs (275):
hsa-miR-132-5p, hsa-miR-2115-3p, hsa-miR-6816-5p, hsa-miR-3179, hsa-miR-3689b-3p, hsa-miR-6851-5p, hsa-miR-1237-5p, hsa-miR-3136-3p, hsa-miR-647, hsa-miR-3154, hsa-miR-588, hsa-miR-149-3p, hsa-miR-5698, hsa-miR-4476, hsa-miR-122-5p, hsa-miR-4706, hsa-miR-6829-5p, hsa-miR-185-3p, hsa-miR-3661, hsa-miR-3173-3p, hsa-miR-3155a, hsa-miR-3187-3p, hsa-miR-383-3p, hsa-miR-6813-5p, hsa-miR-1295a,
hsa-miR-3689a-3p, hsa-miR-665, hsa-miR-6797-5p, hsa-miR-504-3p, hsa-miR-7160-3p, hsa-miR-548s, hsa-miR-4722-5p, hsa-miR-548ai, hsa-miR-6799-5p, hsa-miR-4510, hsa-miR-6883-5p, hsa-miR-4725-3p, hsa-miR-4434, hsa-miR-6778-3p, hsa-miR-3612, hsa-miR-5195-5p, hsa-miR-6757-5p, hsa-miR-1908-5p, hsa-miR-3180-3p, hsa-miR-3126-5p, hsa-miR-30b-3p, hsa-miR-3139, hsa-miR-4745-5p, hsa-miR-6762-3p, hsa-miR-92b-5p,
hsa-miR-551b-5p, hsa-miR-4796-3p, hsa-miR-26b-5p, hsa-miR-6823-5p, hsa-miR-5703, hsa-miR-5584-5p, hsa-miR-548ag, hsa-miR-6773-5p, hsa-miR-8068, hsa-miR-4441, hsa-miR-6133, hsa-miR-412-3p, hsa-miR-6891-5p, hsa-miR-6786-3p, hsa-miR-5189-5p, hsa-miR-484, hsa-miR-193b-3p, hsa-miR-8085, hsa-miR-574-5p, hsa-miR-5008-5p, hsa-miR-548ba, hsa-miR-5197-3p, hsa-miR-22-3p, hsa-miR-625-5p, hsa-miR-28-5p,
hsa-miR-6515-5p, hsa-miR-16-5p, hsa-miR-873-5p, hsa-miR-6875-5p, hsa-miR-6882-3p, hsa-miR-3189-3p, hsa-miR-6499-3p, hsa-miR-296-3p, hsa-miR-4697-5p, hsa-miR-1273h-5p, hsa-miR-761, hsa-miR-6780a-5p, hsa-miR-4435, hsa-miR-3187-5p, hsa-miR-3135a, hsa-miR-532-3p, hsa-miR-7106-5p, hsa-miR-542-3p, hsa-miR-6876-5p, hsa-miR-33b-5p, hsa-miR-769-5p, hsa-miR-1264, hsa-miR-193a-3p, hsa-miR-181a-2-3p, hsa-miR-6731-5p,
hsa-miR-1292-5p, hsa-miR-6844, hsa-miR-214-3p, hsa-miR-3180, hsa-miR-4443, hsa-miR-4709-5p, hsa-miR-33a-5p, hsa-miR-223-3p, hsa-miR-4264, hsa-miR-4690-5p, hsa-miR-4668-5p, hsa-miR-4797-5p, hsa-miR-9500, hsa-miR-5700, hsa-miR-4723-5p, hsa-miR-6846-3p, hsa-miR-30c-5p, hsa-miR-7111-5p, hsa-miR-4704-3p, hsa-miR-6755-5p, hsa-miR-205-3p, hsa-miR-449b-3p, hsa-miR-1255a, hsa-miR-4515, hsa-miR-6777-5p,
hsa-miR-3689d, hsa-miR-604, hsa-miR-7515, hsa-miR-6834-5p, hsa-miR-631, hsa-miR-6127, hsa-miR-6512-3p, hsa-miR-6720-5p, hsa-miR-194-3p, hsa-miR-4488, hsa-miR-4781-5p, hsa-miR-29b-2-5p, hsa-miR-663a, hsa-miR-619-5p, hsa-miR-6854-5p, hsa-miR-5196-5p, hsa-miR-1260b, hsa-miR-4530, hsa-miR-5186, hsa-miR-708-5p, hsa-miR-548c-3p, hsa-miR-6721-5p, hsa-miR-4475, hsa-miR-195-5p, hsa-miR-6760-5p,
hsa-miR-4716-3p, hsa-miR-3934-3p, hsa-miR-4285, hsa-miR-4711-5p, hsa-miR-6734-5p, hsa-miR-3929, hsa-miR-6781-5p, hsa-miR-485-5p, hsa-miR-6085, hsa-miR-126-3p, hsa-miR-3196, hsa-miR-4755-3p, hsa-miR-3937, hsa-miR-598-3p, hsa-miR-7847-3p, hsa-miR-1226-5p, hsa-miR-6829-3p, hsa-miR-186-5p, hsa-miR-7160-5p, hsa-miR-4428, hsa-miR-6884-5p, hsa-miR-5000-3p, hsa-miR-4478, hsa-miR-4267, hsa-miR-338-3p,
hsa-miR-3689c, hsa-miR-7-5p, hsa-miR-4531, hsa-miR-4734, hsa-miR-296-5p, hsa-miR-5187-5p, hsa-miR-184, hsa-miR-4481, hsa-miR-4260, hsa-miR-4644, hsa-miR-6130, hsa-miR-4700-3p, hsa-miR-3155b, hsa-miR-185-5p, hsa-miR-612, hsa-miR-1227-5p, hsa-miR-1260a, hsa-miR-6785-5p, hsa-miR-1255b-5p, hsa-miR-6129, hsa-miR-6506-5p, hsa-miR-3199, hsa-miR-6877-5p, hsa-miR-6853-5p, hsa-miR-1539,
hsa-miR-6728-5p, hsa-miR-4311, hsa-miR-24-1-5p, hsa-miR-3664-3p, hsa-miR-219b-5p, hsa-miR-30d-5p, hsa-miR-4728-5p, hsa-miR-6779-5p, hsa-miR-6754-5p, hsa-miR-3911, hsa-miR-4701-5p, hsa-miR-4747-5p, hsa-miR-4749-5p, hsa-miR-4697-3p, hsa-miR-6890-3p, hsa-miR-6870-5p, hsa-miR-4663, hsa-miR-6821-5p, hsa-miR-650, hsa-miR-6787-5p, hsa-miR-6791-3p, hsa-miR-4650-5p, hsa-miR-4271, hsa-miR-4270, hsa-miR-10a-5p,
hsa-miR-4306, hsa-miR-1285-3p, hsa-miR-30a-5p, hsa-miR-6165, hsa-miR-765, hsa-miR-3611, hsa-miR-6889-5p, hsa-miR-7851-3p, hsa-miR-493-3p, hsa-miR-8052, hsa-miR-6794-5p, hsa-miR-570-5p, hsa-miR-3133, hsa-miR-4779, hsa-miR-7977, hsa-miR-24-2-5p, hsa-miR-3619-5p, hsa-miR-6828-5p, hsa-miR-6825-5p, hsa-miR-626, hsa-miR-8059, hsa-miR-671-5p, hsa-miR-3192-5p, hsa-miR-6820-5p, hsa-miR-140-3p,
hsa-miR-30b-5p, hsa-miR-15a-5p, hsa-miR-586, hsa-miR-658, hsa-miR-3202, hsa-miR-6836-3p, hsa-miR-4471, hsa-miR-1224-3p, hsa-miR-4436a, hsa-miR-1249-5p, hsa-miR-7155-3p, hsa-miR-4691-3p, hsa-miR-5693, hsa-miR-92a-3p, hsa-miR-4516, hsa-miR-6780b-5p, hsa-miR-30e-5p, hsa-miR-6860, hsa-miR-3065-3p, hsa-miR-3148, hsa-miR-513b-3p, hsa-miR-6724-5p, hsa-miR-6509-3p, hsa-miR-15b-5p, hsa-miR-4302

microRNA set: L-leucine import across plasma membrane (GO:1903801)
